Organism: Homo sapiens
Source: ChEA3 tissue library, upper GI
Content: genes co-expressed with the factor in samples of this tissue

Co-expressed genes (300):
RP11-434D12.1, ZNF876P, HLA-DPB2, ZNF608, ZNF559-ZNF177, RP11-1223D19.1, KLHL42, FGF11, IL17B, RP11-757C15.4, ENPP7P10, STAT4, FOXN3, ILK, FTCD, GPC4, PMS2P3, RP11-505K9.4, SERHL2, PPP1R2, DNM1P51, SLC71A3P, MVB12A, THUMPD3, TAOK1,
RP11-392E22.9, ARHGAP25, PGGT1B, RP11-632K20.2, SSUH2, IDS, CADM3, IDSP1, KRT8P51, FRMD8P1, NRIP3, RP11-106M3.2, ZNF839, SUGT1P1, ACSM5P1, DEXI, ATF2, OR2A9P, AF011889.5, ANKRD62P1, RP11-458D21.5, VASH1, SRD5A3, PAPLN, RP5-937E21.8,
RP11-123K3.4, STRIP1, MYOT, FGL1, BMS1P1, CPHL1P, PINK1, MYH7, CD99P1, RSU1P3, RP11-343C2.7, BMS1P2, SCAMP1, BP-2171C21.2, RAB40A, RP11-23J9.7, TTN, HAPSTR1, RP11-506B6.7, LRRC8B, HSFY2, HNRNPA1P33, PDPR, ACOX3, FUT4,
RP11-407P15.1, KIAA0040, ANG, ABCB1, CCDC196, ENPP7P4, MSX2, KRT18P60, RP11-303G3.6, RP11-763B22.3, ZNF512, MYBPC1, CLSTN2, LMOD1, BMS1P21, CAPN3, RP11-100G15.12, PRR13P1, IGKJ2, MAPK8IP1, IGKJ1, ANKRD18CP, IGHGP, DEFB109B, TMSB4XP6,
GPR79P, RP11-885B4.2, CPEB2, RP11-119D9.4, IGKJ4, RBMY2CP, RBMY2DP, TRGV2, AP005242.1, XX-FW81066F1.2, CYP4A26P, MRPS6P2, RNY4P13, RP13-210D15.9, RP11-403I13.9, MYH2, OR5BK1P, CTD-2285G11.1, PPP1R2P1, RP11-1036E20.7, TRGV4, RP11-132M7.2, SIGLEC22P, RP11-84A14.6, PKD1L3,
RP11-58C22.1, CLDN34, RBMY2BP, RP11-69H7.2, RP11-231I13.2, UBE2L2, RP11-23J9.6, ACOT6, AC004381.8, AQP2, PGBD4P3, ATAD2B, PRSS51, AC131097.4, MT1DP, SYNM, RP11-369J21.13, RP11-193F5.4, AC018804.6, RP11-141C7.5, GRIFIN, RP11-1221G12.2, NBPF5P, AC114737.3, RP11-645C24.4,
OR52V1P, TRBV27, RP11-343C2.9, AC007272.3, PDZK1P1, CTD-2547E10.6, RP11-15B24.3, FRG2KP, YTHDF3, WHR1B, EEF1DP2, PCBP2P1, AC003958.1, KRT41P, OOSP1, HHATL, IGKV1D-33, SAA4, DPPA2P4, RP11-96A1.4, C5orf67, TRGV1, RP5-1173I20.1, AC096579.13, AC092835.2,
RBBP4P2, PARP4P3, RP11-702H23.2, RP11-690I21.3, ANTXRLP1, UMOD, RP11-403P17.5, REG3G, OR1H1P, DDIT4L, CH17-478G19.2, SFTA3, ORM1, RP11-236F9.2, RP3-511B24.5, OR6E1P, ANKRD20A17P, AGAP13P, ST3GAL1P1, IMPA1P1, AL450992.6, SIGLEC6, RP11-157L3.6, KRTAP5-2, RP11-211N8.3,
PFN1P10, CSPG4P13, ADAM21, SERTM2, OR5BT1P, HCG22, IFITM4P, GCSHP3, BMS1P7, AC010642.2, RP1-172N19.1, FAM25G, OR7E28P, SAA2-SAA4, UOX, UHRF2P1, RP11-119F19.4, RP11-392E22.5, AC144568.4, LDC1P, MED28P7, OR8T1P, RBMY2AP, CTC-250P20.2, AC055876.1,
NUDT3, RP13-228J13.10, XXBAC-BPG32J3.20, RP11-274B21.13, RP11-402G3.5, OR2C3, CSPG4P11, SNX18P26, PYY2, AC007389.1, IGKV3OR2-268, TUBA3E, TSSK1B, TRGV5, ANTXRL, RPL29P23, UBE2L4, TSSK2, BLID, NUP210P3, OR6F1, RP11-12A20.11, RP11-403F21.4, UBE2Q2P11, CSPG4P5,
CPO, MT1CP, SLC30A5, CEACAM20, GKN3P, OR52H2P, ZNF23, PRAC2, RP11-65N13.6, VENTXP6, CYP4F25P, NUS1P2, NIPA2P1, XXBAC-BPG181B23.6, RP11-506K19.1, RP11-404P21.9, DRC11L, CTD-2313N18.7, AC073464.7, VDAC1P8, ZP3RP, AP002884.2, SPDYE18, RP11-55J15.2, PGAM1P5,
PLGLB2, RP11-613H2.1, RP11-1280N14.3, MAGEB17, FAM25BP, CYP2G1P, ENPP7P3, OR5BA1P, ERLEC1P1, TPBGL, RP11-474N8.9, RP11-495P10.10, OR10AB1P, RP11-403I13.4, KRT37, AC098826.5, PDXDC1, TRGV3, FAM187B2P, RP13-210D15.4, RP11-119J18.1, HMGN2P35, IGKJ3, AKR1C8, DPYS

Transcription factor: HMBOX1 (homeobox containing 1)
